Gene set: CIT human kinase ARCHS4 coexpression
Species: Homo sapiens
Database: Enrichr library ARCHS4 Kinases Coexp
Set type: genes whose expression correlates most with the named gene across public RNA-seq samples
Resource: http://amp.pharm.mssm.edu/archs4

Genes (299):
AARS1, ABCA2, ACACA, ADAM11, ADAM22, ADCY1, ADGRB2, ADGRL1, AGAP1, AGAP2, AHCYL1, AJAP1, AK5, AKAP11, ANKRD24, ANLN, ANO3, AP2B1, APP, ARF3, ARHGAP32, ARHGAP35, ARHGEF25, ARNT2, ASPM,
ASPNAT, ATN1, ATP1A1, ATP1A3, ATP2B2, ATP2B3, ATP9A, ATRNL1, ATXN2L, B3GAT1, BRSK1, BSN, BUB1, BUB1B, C4orf50, CA11, CABP1, CAD, CADM2, CADM3, CALM3, CAMK2A, CAMKK2, CASKIN1, CDR1,
CELSR2, CEND1, CHD5, CHN1, CHRM1, CKAP5, CLIP3, CLSTN1, CLSTN3, CNKSR2, CNTNAP1, CPLX1, CPLX2, DAB2IP, DCTN1, DDN, DIRAS1, DIRAS2, DLG4, DLGAP1, DLGAP3, DNAJC6, DNM1, DOCK3, DRP2,
DYNC1H1, EPB41L2, ESPL1, FAIM2, FAM131B, FAM163B, FAM168A, FAM168B, FANCI, FBXO41, FOXM1, FRMPD4, GABBR1, GABRA1, GABRA4, GABRD, GABRG1, GALNT17, GAS7, GCN1, GDI1, GIT1, GNAO1, GNB1, GPR158,
GPR88, GPRC5B, GRIN1, GRIN2A, GRM5, GTF3C1, HCFC1, HCN2, HECTD4, HERC2, HJURP, HPCA, HPCAL4, HRH3, HSPA12A, HUWE1, ICAM5, IDS, ILF3, INCENP, IPO7, IQGAP3, IQSEC2, IQSEC3, JPH3,
JPH4, KCNA1, KCNA2, KCNC3, KCNH1, KCNH3, KCNJ4, KCNJ9, KCNQ2, KCNQ5, KCNS1, KCNS2, KCNT1, KHSRP, KIAA0513, KIAA1549L, KIF11, KIF1A, KIF20A, KIF23, KIF2C, KIF4A, KIF5A, KIFC1, KIFC2,
KLC2, KNDC1, KPNB1, LARP1, LGI3, LMNB1, LMNB2, LMTK2, LMTK3, LONRF2, LRTM2, LYNX1, MAP1A, MAPK4, MAPK8IP1, MAPK8IP2, MAPK8IP3, MCM4, MDC1, MGAT5B, MKI67, MPRIP, MRTFB, MTCL1, MTCL2,
MTOR, MTSS2, MTURN, MYO5A, NAPB, NCAPD2, NCAPG, NCAPG2, NCAPH, NCS1, NDRG4, NGEF, NPTX1, NPTXR, NRGN, NSD2, NUCKS1, NUP205, OLFM1, OPCML, PACSIN1, PCDHGC5, PDZD4, PEX5L, PHF24,
PHYHIP, PI4KA, PIP4K2B, PITPNM3, PKD1, PKP4, PLCB1, PNMA8B, POLE, PPFIA3, PPFIA4, PPP2R2C, PPP3R1, PREPL, PRKAR1B, PRKDC, PRPF19, PRPF8, PRRC2A, PRRC2B, PSD, PSD3, PTPN11, PTPN5, RAB3A,
RAB6B, RAP1GAP, RAPGEF4, RAPGEF5, RASGRF1, RBFOX1, RIMS3, RIMS4, RP5-1187M17.10, RPH3A, RUNDC3A, SCAMP5, SCN2A, SCN2B, SCN4B, SCN8A, SEPTIN5, SEPTIN8, SHC3, SLC12A5, SLC17A7, SLC1A2, SLC24A2, SLC25A23, SLC6A17,
SLC6A7, SLC8A2, SMC4, SNAP25, SNCB, SNPH, SORT1, SPAG5, SPARCL1, SPTAN1, SPTBN1, SPTBN2, SPTBN4, SREBF2, SSRP1, ST8SIA3, STX1B, STXBP1, STXBP5L, SULT4A1, SV2A, SV2B, SYN1, SYN2, SYNGAP1,
SYNGR1, SYP, SYT1, TEF, TICRR, TIMELESS, TLN2, TMEM151B, TMOD2, TNPO2, TPPP, TPX2, TRRAP, TTBK1, TUBB4A, UBR4, UNC13A, UNC5A, VSNL1, WNK1, YWHAG, YWHAH, ZC3H7B, ZNF365
